# GNL3 K562

Organism: Homo sapiens
Source: ENCODE eCLIP, as collected in the RBP Gene Set Collection v1.0
Content: genes whose RNA carries reproducible eCLIP peaks of the protein in the named cell line

Bound RNAs (20):
- C10orf90 (chromosome 10 open reading frame 90)
- CPM (carboxypeptidase M)
- CTC1 (CST telomere replication complex component 1)
- EGFL7 (EGF like domain multiple 7)
- GAS5 (growth arrest specific 5)
- GUCY1A2 (guanylate cyclase 1 soluble subunit alpha 2)
- H2AC17 (H2A clustered histone 17)
- H3C12 (H3 clustered histone 12)
- H4C11 (H4 clustered histone 11)
- LOXL1 (lysyl oxidase like 1)
- MIR126 (microRNA 126)
- MIR17HG (miR-17-92a-1 cluster host gene)
- MIR19A (microRNA 19a)
- MIR20A (microRNA 20a)
- OPA1 (OPA1 mitochondrial dynamin like GTPase)
- RNA5SP149 (RNA, 5S ribosomal pseudogene 149)
- RNA5SP399 (RNA, 5S ribosomal pseudogene 399)
- SEC31A (SEC31 homolog A, COPII component)
- SLC26A5 (solute carrier family 26 member 5)
- THAP9-AS1 (THAP9 antisense RNA 1)
